# Menstrual cycle-dependent periodic fever ORPHA:498251

Organism: Homo sapiens
Source: Enrichr library Orphanet Augmented 2021
Set type: genes associated with a disease
Resource: http://www.orphadata.org/

Genes (101):
GABRA1 TMEM151B GPR6 GRM3 CA10 C1QL2 VSTM2B ASIC2 KCNA1 SYNPR PCDH8 TMEM132D RTP1 KCNC2 SLC32A1 NGB PAK5 SOHLH1 ACTL6B GABRA5 CCKBR ATP2B3 EIF4E1B CCK HTR1A
UNC13A CAMKV SLC24A2 HTR5A CACNG3 MMD2 GAD2 CNTN2 ASTN1 OPALIN OPCML BRINP1 SYT4 NRXN1 GRM5 RAB3C GABRG1 CYCSP8 KCNQ2 GRIN2A TCEAL5 DLGAP2 DLGAP1 CBLN4 KCTD8
CACNA1B LRTM2 NTSR2 CLVS2 PRKCG SYN1 SLC8A2 UNC5D ZDHHC22 RIT2 SLITRK1 PTPN5 HS3ST4 CCDC92B NXPH1 PDYN IGSF21 SNCB HTR1E VSTM2A TMEM179 PLPPR5 HPCA FAM120A2P NEUROD6
TMEM235 ADGRA1 TMEM132B PABPC1L2B TCEAL2 NCAN GRIN2B TCEAL6 ST8SIA3 LRRC3B LHFPL4 LY6H GRID2 RBFOX1 SLC17A6 ADCY8 LRRTM3 FAM163B JPH4 LRRTM1 C11orf87 HRH3 HAPLN4 OLFM3 GABRG2
KCNJ9
